cardiac chamber development
Danio rerio, ZFIN single-gene phenotypes, by affected structure or process

The progression of a cardiac chamber over time, from its formation to the mature structure. A cardiac chamber is an enclosed cavity within the heart.

Identifier: GO:0003205
Parent terms: is a animal gross anatomical part developmental process; part of heart development
Child terms with annotated genes: cardiac chamber morphogenesis (17); cardiac atrium development (4); cardiac ventricle development (8); bulbus arteriosus development (3)
Aspect: biological process

Genes whose perturbation gives this phenotype (1):
- rnf2 (ring finger protein 2): (disrupted) rnf2<ibl31/ibl31> (TL) ZDB-PUB-190315-4

Further genes annotated to more specific terms (24):
- adgrg6 (adhesion G protein-coupled receptor G6)
- cadm4 (cell adhesion molecule 4)
- cemip2 (cell migration inducing hyaluronidase 2)
- ddx39ab (DExD-box helicase 39Ab)
- dre-mir-138 (microRNA 138)
- erbb2 (erb-b2 receptor tyrosine kinase 2)
- fabp3 (fatty acid binding protein 3, muscle and heart)
- fer1l6 (fer-1 like family member 6)
- gnptab (N-acetylglucosamine-1-phosphate transferase subunits alpha and beta)
- grem2b (gremlin 2, DAN family BMP antagonist b)
- ltbp3 (latent transforming growth factor beta binding protein 3)
- maml3 (mastermind-like transcriptional coactivator 3)
- meis2b (Meis homeobox 2b)
- npnta (nephronectin a)
- nrg2a (neuregulin 2a)
- pak1 (p21 protein (Cdc42/Rac)-activated kinase 1)
- pbx4 (pre-B-cell leukemia transcription factor 4)
- pdgfra (platelet-derived growth factor receptor, alpha polypeptide)
- rbx1 (ring-box 1, E3 ubiquitin protein ligase)
- snai1b (snail family zinc finger 1b)
- tbx5a (T-box transcription factor 5a)
- tnnc1a (troponin C type 1a (slow))
- tnni1b (troponin I type 1b (skeletal, slow))
- wwtr1 (WW domain containing transcription regulator 1)
